Organism: Homo sapiens
Source: Gene Ontology annotations
Aspect: biological process
Evidence codes: NAS non-traceable author statement

Genes annotated directly (2):
- MTARC1 (mitochondrial amidoxime reducing component 1): involved in, NAS PMID:20861021
- MTARC2 (mitochondrial amidoxime reducing component 2): involved in, NAS PMID:20861021

Further genes annotated to more specific terms (4):
GSTM1, GSTM2, TST, GSTM3

GO term: detoxification of nitrogen compound
Any process that reduces or removes the toxicity of nitrogenous compounds which are dangerous or toxic. This includes the aerobic conversion of toxic compounds to harmless substances.
Identifier: GO:0051410
Synonyms: detoxification of nitrogenous compound
Parent terms: is a detoxification; part of response to nitrogen compound
Child terms with annotated genes: cellular detoxification of nitrogen compound (6)
